Organism: Homo sapiens
Source: miEAA, NPInter precursor

microRNAs (10):
hsa-mir-148a, hsa-mir-137, hsa-mir-107, hsa-mir-98, hsa-mir-148b, hsa-mir-448, hsa-mir-196a-2, hsa-mir-32, hsa-mir-30c-1, hsa-mir-6838

microRNA set: NONHSAG019905
